Organism: Mus musculus
Source: DIANA-TarBase v9

Targets supported by HITS-CLIP (1):
Stip1

microRNA: mmu-miR-344i
